GO term: hydrolase activity, hydrolyzing N-glycosyl compounds
Species: Nakaseomyces glabratus CBS 138
Database: Gene Ontology annotations
Description: Catalysis of the hydrolysis of any N-glycosyl bond.
Identifier: GO:0016799
Parent terms: is a hydrolase activity, acting on glycosyl bonds
Child terms with annotated genes: DNA N-glycosylase activity (1)
Aspect: molecular function
Evidence codes: IEA electronic annotation

Genes annotated directly (2):
- CAGL0F02585g: enables, IEA
- CAGL0G07084g: enables, IEA

Further genes annotated to more specific terms (1):
- CAGL0F00979g
